Disease: dystonia 27
Species: Rattus norvegicus
Database: Rat Genome Database disease ontology annotations
Description: A segmental dystonia characterized by autosomal recessive inheritance of segmental isolated dystonia mainly affecting the craniocervical region and upper limbs with onset in the first 2 decades of life that has material basis in autosomal recessive inheritance of compound heterozygous mutation in the collagen type VI alpha-3 gene on chromosome 2q37.
Identifier: DOID:0090050
Synonyms: AUTOSOMAL RECESSIVE DISTAL HEREDITARY MOTOR NEUROPATHY; DYT27
Parent terms: is a autosomal recessive disease; is a segmental dystonia; is a Collagen VI-related Myopathy
Evidence codes: ISO sequence orthology

Genes annotated directly (1):
- Col6a3 (collagen type VI alpha 3 chain): ISO from OMIM; ISO from ClinVar PMID:15689448
